photoreceptor outer segment membrane
Mus musculus, miEAA, miRPathDB GO Cellular component mature

microRNAs (9):
- mmu-miR-34b-3p
- mmu-miR-1191b-3p
- mmu-miR-130a-3p
- mmu-miR-466f-5p
- mmu-miR-3079-5p
- mmu-miR-301a-3p
- mmu-miR-130b-3p
- mmu-miR-1224-5p
- mmu-miR-7650-3p
